positive regulation of nuclear-transcribed mRNA poly(A) tail shortening
Danio rerio, Gene Ontology annotations

Any process that increases the frequency, rate or extent of poly(A) tail shortening of a nuclear-transcribed mRNA. Poly(A) tail shortening is the decrease in length of the poly(A) tail of an mRNA from full length to an oligo(A) length.

Identifier: GO:0060213
Parent terms: is a regulation of nuclear-transcribed mRNA poly(A) tail shortening; is a positive regulation of mRNA catabolic process
Regulates: positively regulates nuclear-transcribed mRNA poly(A) tail shortening
Aspect: biological process
Evidence codes: IBA biological aspect of ancestor; ISS sequence or structural similarity

Genes annotated directly (3):
- cnot1 (CCR4-NOT transcription complex, subunit 1): involved in, ISS
- cnot7 (CCR4-NOT transcription complex, subunit 7): involved in, ISS
- tnrc6c1 (trinucleotide repeat containing adaptor 6C1): involved in, IBA
